Organism: Mus musculus
Source: Gene Ontology annotations
Aspect: biological process
Evidence codes: ISO sequence orthology

Genes annotated directly (1):
- Dgat1 (diacylglycerol O-acyltransferase 1): involved in, ISO

GO term: poly-hydroxybutyrate biosynthetic process
The chemical reactions and pathways resulting in the formation of poly-hydroxybutyrate (PHB), a polymer of beta-hydroxybutyrate and a common storage material of prokaryotic cells.
Identifier: GO:0042619
Synonyms: PHB biosynthesis; PHB biosynthetic process; poly-hydroxybutyrate anabolism; poly-hydroxybutyrate biosynthesis; poly-hydroxybutyrate formation; poly-hydroxybutyrate synthesis
Parent terms: is a biosynthetic process; is a poly-hydroxybutyrate metabolic process
